nodal signaling pathway
Homo sapiens, Harmonizome dataset GO Biological Process Annotations 2015

A series of molecular signals initiated by the binding of a nodal protein to an activin receptor on the surface of a target cell, and ending with regulation of a downstream cellular process, e.g. transcription. (Gene Ontology, GO_0038092)

Link: http://amigo.geneontology.org/amigo/term/GO:0038092
Set type: biological process

Genes (9):
ACVR1B, ACVR1C, CFC1, CITED2, FOXH1, NODAL, SMAD2, SMAD3, TGIF1
